Organism: Homo sapiens
Source: Enrichr library PFOCR Pathways 2023
Set type: genes read from a pathway figure of a published paper
Resource: https://pfocr.wikipathways.org/

Genes (11):
- PAOX (polyamine oxidase)
- SMS (spermine synthase)
- AMD1 (adenosylmethionine decarboxylase 1)
- AMD1P2 (adenosylmethionine decarboxylase 1 pseudogene 2)
- SMS-PS
- MTAP (methylthioadenosine phosphorylase)
- SRM (spermidine synthase)
- SMOX (spermine oxidase)
- ODC1 (ornithine decarboxylase 1)
- SAT1 (spermidine/spermine N1-acetyltransferase 1)
- TYMS (thymidylate synthetase)

Set: PMC5732764 F1
Study: PMC5732764
